# TCS 1105

Organism: Homo sapiens
Source: Probes & Drugs

Targets (16):
- GABRE (gamma-aminobutyric acid type A receptor subunit epsilon): biochemical pActivity 7.28
- GABRA1 (gamma-aminobutyric acid type A receptor subunit alpha1): biochemical pActivity 7.28
- GABRB2 (gamma-aminobutyric acid type A receptor subunit beta2): biochemical pActivity 7.28
- GABRB3 (gamma-aminobutyric acid type A receptor subunit beta3): biochemical pActivity 7.28
- GABRA5 (gamma-aminobutyric acid type A receptor subunit alpha5): biochemical pActivity 7.28
- GABRA2 (gamma-aminobutyric acid type A receptor subunit alpha2): biochemical pActivity 7.28
- GABRG1 (gamma-aminobutyric acid type A receptor subunit gamma1): biochemical pActivity 7.28
- GABRG2 (gamma-aminobutyric acid type A receptor subunit gamma2): biochemical pActivity 7.28
- GABRA3 (gamma-aminobutyric acid type A receptor subunit alpha3): biochemical pActivity 7.28
- GABRA6 (gamma-aminobutyric acid type A receptor subunit alpha6): biochemical pActivity 7.28
- GABRB1 (gamma-aminobutyric acid type A receptor subunit beta1): biochemical pActivity 7.28
- GABRQ (gamma-aminobutyric acid type A receptor subunit theta): biochemical pActivity 7.28
- GABRD (gamma-aminobutyric acid type A receptor subunit delta): biochemical pActivity 7.28
- GABRA4 (gamma-aminobutyric acid type A receptor subunit alpha4): biochemical pActivity 7.28
- GABRG3 (gamma-aminobutyric acid type A receptor subunit gamma3): biochemical pActivity 7.28
- GABRP (gamma-aminobutyric acid type A receptor subunit pi): biochemical pActivity 7.28
